histone mRNA metabolic process
Homo sapiens, Harmonizome dataset GO Biological Process Annotations 2023

The chemical reactions and pathways involving an mRNA encoding a histone. (Gene Ontology, GO_0008334)

Link: http://amigo.geneontology.org/amigo/term/GO_0008334
Set type: biological process
Association: gene-biological process associations from curated gene annotations
Measurement: association by literature curation

Genes (24):
ATM, CPSF2, CPSF3, DCP2, ERI1, EXOSC10, EXOSC4, LSM1, LSM10, LSM11, MBLAC1, MTPAP, NCBP1, NCBP2, SLBP, SSB, TENT2, TENT4B, TUT1, TUT4, TUT7, UPF1, XRN1, ZNF473
